TEPSIN (Homo sapiens): relations recorded in curated interaction databases

TEPSIN interacts with AATK (IntAct/BioGRID) [PMID 32296183]; ACBD7 (IntAct/BioGRID) [PMID 32296183]; AGRN (IntAct/BioGRID) [PMID 32296183]; AIRIM (IntAct/BioGRID) [PMID 32296183]; ANKRD49 (IntAct) [PMID 32073997]; AP1M1 (IntAct/BioGRID) [PMID 32296183]; AP4B1 (IntAct/BioGRID) [PMID 32073997, 32296183, 33961781]; AP4E1 (IntAct/BioGRID) [PMID 26496610, 32073997, 33961781]; AP4M1 (IntAct/BioGRID) [PMID 26496610, 32073997, 33961781]; AP4S1 (IntAct/BioGRID) [PMID 26496610, 32073997, 33961781]; APOL6 (IntAct/BioGRID) [PMID 32296183]; APP (BioGRID) [PMID 21832049]; ASAP3 (IntAct/BioGRID) [PMID 32296183]; ASB3 (IntAct/BioGRID) [PMID 32296183]; ASCC2 (IntAct/BioGRID) [PMID 26496610]; ATOSB (IntAct/BioGRID) [PMID 32296183]; BAP1 (IntAct/BioGRID) [PMID 26496610]; BCL2L14 (IntAct/BioGRID) [PMID 32296183]; BCL2L15 (IntAct/BioGRID) [PMID 32296183]; BIRC7 (IntAct/BioGRID) [PMID 32296183]; BPIFA1 (IntAct/BioGRID) [PMID 32296183]; BTBD3 (IntAct/BioGRID) [PMID 32296183]; C1QTNF4 (IntAct/BioGRID) [PMID 32296183]; CBX8 (IntAct/BioGRID) [PMID 32296183]; CCDC146 (IntAct/BioGRID) [PMID 32296183].
TEPSIN interacts with CCDC186 (BioGRID) [PMID 33961781]; CCNC (IntAct/BioGRID) [PMID 32296183]; CDC23 (IntAct/BioGRID) [PMID 32296183]; CINP (IntAct/BioGRID) [PMID 32296183]; CLCNKA (IntAct/BioGRID) [PMID 32296183]; CLIC3 (IntAct/BioGRID) [PMID 32296183]; CNTF (IntAct/BioGRID) [PMID 32296183]; CPNE7 (IntAct/BioGRID) [PMID 32296183]; CSNK2A1 (IntAct/BioGRID) [PMID 32296183]; CTAG1A (IntAct/BioGRID) [PMID 32296183]; CTAG1B (IntAct/BioGRID) [PMID 32296183]; CYSRT1 (IntAct/BioGRID) [PMID 32296183]; DEF6 (IntAct/BioGRID) [PMID 32296183]; DERL1 (IntAct/BioGRID) [PMID 26496610]; DUSP29 (IntAct/BioGRID) [PMID 32296183]; DUSP4 (IntAct/BioGRID) [PMID 32296183]; DZIP1L (IntAct/BioGRID) [PMID 32296183]; EIF1AD (IntAct/BioGRID) [PMID 32296183]; FAM90A1 (IntAct/BioGRID) [PMID 32296183]; FARS2 (IntAct/BioGRID) [PMID 32296183]; FKBP6 (IntAct/BioGRID) [PMID 32296183]; FLACC1 (IntAct/BioGRID) [PMID 32296183]; FNDC3B (IntAct/BioGRID) [PMID 32296183]; GDA (IntAct) [PMID 32073997]; GNG13 (IntAct/BioGRID) [PMID 32296183].
TEPSIN interacts with GOLGA2 (IntAct/BioGRID) [PMID 32296183]; GPANK1 (IntAct/BioGRID) [PMID 32296183]; GPRASP3 (IntAct/BioGRID) [PMID 32296183]; GRB10 (IntAct/BioGRID) [PMID 32296183]; GRIPAP1 (IntAct/BioGRID) [PMID 32296183]; GUCD1 (IntAct/BioGRID) [PMID 32296183]; HAT1 (IntAct/BioGRID) [PMID 32296183]; HCK (IntAct/BioGRID) [PMID 32296183]; HNRNPC (IntAct/BioGRID) [PMID 26496610]; HPCA (IntAct/BioGRID) [PMID 32296183]; HSF2BP (IntAct/BioGRID) [PMID 32296183]; HSPA5 (IntAct/BioGRID) [PMID 26496610]; HSPA8 (BioGRID) [PMID 33961781]; HSPB7 (IntAct/BioGRID) [PMID 32296183]; ICAM1 (IntAct) [PMID 32073997]; IL16 (IntAct/BioGRID) [PMID 32296183]; IMPDH2 (IntAct/BioGRID) [PMID 26496610]; IQCN (IntAct) [PMID 32073997]; IQGAP1 (IntAct/BioGRID) [PMID 32296183]; ISCA1 (IntAct/BioGRID) [PMID 26496610, 32073997, 33961781]; ISCA2 (BioGRID) [PMID 33961781]; KCTD6 (IntAct/BioGRID) [PMID 32296183]; KCTD9 (IntAct/BioGRID) [PMID 32296183]; KHNYN (IntAct/BioGRID) [PMID 32296183]; KIF16B (IntAct/BioGRID) [PMID 26496610].
TEPSIN interacts with KIF1A (BioGRID) [PMID 33961781]; KLHL38 (IntAct/BioGRID) [PMID 32296183]; KNDC1 (BioGRID) [PMID 33961781]; KRT31 (IntAct/BioGRID) [PMID 32296183]; KRT34 (IntAct/BioGRID) [PMID 32296183]; KRT35 (IntAct/BioGRID) [PMID 32296183]; KRTAP6-2 (IntAct/BioGRID) [PMID 32296183]; LAMA2 (IntAct/BioGRID) [PMID 26496610]; LENG1 (IntAct/BioGRID) [PMID 32296183]; LGALS14 (IntAct/BioGRID) [PMID 32296183]; LMO3 (IntAct/BioGRID) [PMID 32296183]; LSM3 (IntAct/BioGRID) [PMID 32296183]; LYG2 (IntAct/BioGRID) [PMID 32296183]; MAT2B (IntAct/BioGRID) [PMID 32296183]; MED18 (IntAct/BioGRID) [PMID 32296183]; MED31 (IntAct/BioGRID) [PMID 26496610]; MFAP1 (IntAct/BioGRID) [PMID 32296183]; MLX (IntAct/BioGRID) [PMID 32296183]; MMACHC (BioGRID) [PMID 33961781]; MORF4L1 (IntAct/BioGRID) [PMID 32296183]; MRPL42 (IntAct) [PMID 32073997]; MRPS18B (IntAct/BioGRID) [PMID 26496610]; MSGN1 (IntAct/BioGRID) [PMID 32296183]; MTUS2 (IntAct/BioGRID) [PMID 32296183]; NARF (IntAct/BioGRID) [PMID 26496610].
TEPSIN interacts with NDOR1 (IntAct/BioGRID) [PMID 32296183]; NEK6 (IntAct/BioGRID) [PMID 32296183]; NGB (IntAct/BioGRID) [PMID 32296183]; NME7 (IntAct/BioGRID) [PMID 32296183]; NOD2 (IntAct) [PMID 32073997]; NR2C2AP (IntAct/BioGRID) [PMID 32296183]; NTAQ1 (IntAct/BioGRID) [PMID 32296183]; NUDT14 (IntAct/BioGRID) [PMID 32296183]; NUDT21 (IntAct/BioGRID) [PMID 32296183]; OAZ3 (IntAct/BioGRID) [PMID 32296183]; OR6B1 (IntAct/BioGRID) [PMID 32296183]; PAGE1 (IntAct) [PMID 32073997]; PAX9 (IntAct/BioGRID) [PMID 32296183]; PCDHB3 (IntAct/BioGRID) [PMID 32296183]; PLEKHA2 (IntAct/BioGRID) [PMID 32296183]; PLEKHA4 (BioGRID) [PMID 31091453]; PLK1 (BioGRID) [PMID 33961781]; PSMA6 (IntAct/BioGRID) [PMID 32296183]; RAB3IP (IntAct/BioGRID) [PMID 32296183]; RAD51D (IntAct/BioGRID) [PMID 32296183]; RANBP3 (BioGRID) [PMID 32296183]; RBM10 (IntAct/BioGRID) [PMID 26496610]; RNF135 (IntAct/BioGRID) [PMID 32296183]; RPL10 (IntAct/BioGRID) [PMID 26496610]; SCAMP3 (IntAct/BioGRID) [PMID 26496610].
TEPSIN interacts with SCNM1 (IntAct) [PMID 32073997]; SEC14L4 (IntAct/BioGRID) [PMID 32296183]; SF3A1 (IntAct/BioGRID) [PMID 26496610]; SF3B1 (IntAct/BioGRID) [PMID 26496610]; SF3B2 (IntAct/BioGRID) [PMID 26496610]; SHPRH (IntAct) [PMID 32073997]; SLC25A11 (IntAct/BioGRID) [PMID 26496610]; SLU7 (IntAct/BioGRID) [PMID 32296183]; SNRNP25 (IntAct/BioGRID) [PMID 32296183]; SORBS2 (IntAct/BioGRID) [PMID 32296183]; SORBS3 (IntAct/BioGRID) [PMID 32296183]; STK26 (IntAct/BioGRID) [PMID 26496610]; SZT2 (IntAct/BioGRID) [PMID 32296183]; TAPBPL (IntAct/BioGRID) [PMID 32296183]; TBC1D13 (IntAct/BioGRID) [PMID 32296183]; TBC1D22B (IntAct/BioGRID) [PMID 32296183]; TCEA2 (IntAct/BioGRID) [PMID 32296183]; TCL1A (IntAct/BioGRID) [PMID 32296183]; TFAP2D (IntAct/BioGRID) [PMID 32296183]; THRSP (IntAct/BioGRID) [PMID 32296183]; TMPRSS6 (IntAct) [PMID 32073997]; TNFAIP1 (IntAct/BioGRID) [PMID 26496610]; TNPO1 (IntAct/BioGRID) [PMID 26496610]; TRAPPC2 (IntAct/BioGRID) [PMID 32296183]; TRAPPC2B (BioGRID) [PMID 32296183].
TEPSIN interacts with TRAPPC6A (IntAct/BioGRID) [PMID 32296183]; TRIM11 (IntAct/BioGRID) [PMID 32073997, 33961781]; TRIM23 (IntAct/BioGRID) [PMID 32296183]; TRIM45 (IntAct/BioGRID) [PMID 32296183]; TRIM50 (IntAct/BioGRID) [PMID 32296183]; TRIM54 (IntAct/BioGRID) [PMID 32296183]; TRIM68 (IntAct/BioGRID) [PMID 32296183]; TSEN15 (IntAct/BioGRID) [PMID 32296183]; TSEN2 (IntAct/BioGRID) [PMID 32296183]; TSHZ3 (IntAct/BioGRID) [PMID 32296183]; TSSK3 (IntAct/BioGRID) [PMID 32296183]; UBASH3B (IntAct/BioGRID) [PMID 32296183]; UBE3A (BioGRID) [PMID 33961781]; UBQLN2 (BioGRID) [PMID 33277362]; UNC50 (IntAct/BioGRID) [PMID 26496610]; UTP23 (IntAct/BioGRID) [PMID 32296183]; VPS26C (IntAct/BioGRID) [PMID 32296183]; WDR25 (IntAct/BioGRID) [PMID 32296183]; XPO1 (BioGRID) [PMID 26673895]; YME1L1 (IntAct/BioGRID) [PMID 26496610]; YPEL3 (BioGRID) [PMID 32296183]; ZER1 (BioGRID) [PMID 33961781]; ZIC1 (IntAct/BioGRID) [PMID 32296183]; ZMYND12 (IntAct/BioGRID) [PMID 32296183]; ZNF140 (IntAct) [PMID 32073997].
TEPSIN interacts with ZNF343 (IntAct/BioGRID) [PMID 32296183]; ZNF629 (IntAct/BioGRID) [PMID 32296183]; ZNF703 (BioGRID) [PMID 33961781]; ZRSR2 (IntAct/BioGRID) [PMID 32296183].